Set: BL2695 (PRMT1)
Species: Homo sapiens
Database: Harmonizome dataset NURSA Protein Complexes
Set type: protein complex
Association: protein-protein complex associations by identification of protein in complex recovered using IP-MS
Measurement: protein complex by immuno-precipitation followed by mass spectrometry

Genes (58):
SHOC1, SRP14, JAKMIP2, RFC5, TRIM71, RFC3, NUF2, LMNA, CRK, LYZ, RFC4, IGSF8, TOP2A, FLNA, P3H1, EIF4A1, DDX39A, ARL1, HSP90AB1, USH2A, MATR3, HSPA1B, HSPB1, PABPN1, PPIB,
NDRG1, VIPR2, CLTCL1, SFPQ, SNRPA1, EIF4A2, NPM1, HSPA6, SRRM2, ZFP90, POLDIP3, DDX5, TMPO, EEF1A1, CPSF6, PCBP2, RFC2, RAD51, HNRNPU, HSPA8, RAD50, PCBP3, NUDT21, HNRNPK, GATAD2B,
EIF4A3, USP14, DLAT, C4orf54, HSP90AA1, TUBA3E, CRTAP, HSPA5
